# valine biosynthesis

Organism: Saccharomyces cerevisiae
Source: YeastCyc, ConsensusPathDB

Genes (6):
- BAT1 (branched-chain-amino-acid transaminase BAT1)
- BAT2 (branched-chain-amino-acid transaminase BAT2)
- ILV2 (acetolactate synthase catalytic subunit)
- ILV3 (dihydroxy-acid dehydratase ILV3)
- ILV5 (ketol-acid reductoisomerase)
- ILV6 (acetolactate synthase regulatory subunit)
